microRNA set: Bronchiolo-alveolar adenocarcinoma
Species: Homo sapiens
Database: miEAA, MNDR precursor

microRNAs (12):
- hsa-let-7a-1
- hsa-let-7a-2
- hsa-let-7a-3
- hsa-let-7b
- hsa-let-7c
- hsa-let-7d
- hsa-let-7e
- hsa-let-7f-1
- hsa-let-7f-2
- hsa-let-7g
- hsa-let-7i
- hsa-mir-98
